cellular response to virus
Canis lupus familiaris, Gene Ontology annotations

Any process that results in a change in state or activity of a cell (in terms of movement, secretion, enzyme production, gene expression, etc.) as a result of a stimulus from a virus.

Identifier: GO:0098586
Parent terms: is a response to virus
Aspect: biological process
Evidence codes: IBA biological aspect of ancestor; IEA electronic annotation; ISS sequence or structural similarity

Genes annotated directly (2):
- IL21 (interleukin 21): involved in, ISS; IEA
- VWCE (von Willebrand factor C and EGF domains): involved in, IBA; IEA

Genes annotated directly: involved in, IEA (21):
- RIOK3 (RIO kinase 3)
- POU2F2 (POU class 2 homeobox 2)
- IFNB1 (interferon beta 1)
- ADAR (adenosine deaminase RNA specific)
- HIF1A (hypoxia inducible factor 1 subunit alpha)
- CHUK (component of inhibitor of nuclear factor kappa B kinase complex)
- TRIM6 (tripartite motif containing 6)
- LGALS8 (galectin 8)
- CXCL10 (C-X-C motif chemokine ligand 10)
- ATF2 (activating transcription factor 2)
- TGFB1 (transforming growth factor beta 1)
- TLR3 (toll like receptor 3)
- HSP90AA1 (heat shock protein 90 alpha family class A member 1)
- IRF3 (interferon regulatory factor 3)
- TOMM70 (translocase of outer mitochondrial membrane 70)
- RRP1B (ribosomal RNA processing 1B)
- IL12A (interleukin 12A)
- CCL19 (C-C motif chemokine ligand 19)
- GSDME (gasdermin E)
- IKBKE (inhibitor of nuclear factor kappa B kinase subunit epsilon)
- OAS1 (2'-5'-oligoadenylate synthetase 1)
